Disease: bone fragility with contractures, arterial rupture, and deafness
Species: Homo sapiens
Database: GenCC gene-disease validity submissions
Identifier: MONDO:0012892

Genes (1):
- PLOD3 (procollagen-lysine,2-oxoglutarate 5-dioxygenase 3): moderate (autosomal recessive, Ambry Genetics); strong (autosomal recessive, Labcorp Genetics (formerly Invitae)) PMID:15377789 PMID:16467571; limited (autosomal recessive, G2P) PMID:18834968; strong (autosomal recessive, PanelApp Australia)
